Organism: Mus musculus
Source: Gene Ontology annotations
Aspect: biological process
Evidence codes: IMP mutant phenotype

Genes annotated directly (1):
- Akt2 (Akt serine/threonine kinase 2): acts upstream of or within, IMP PMID:17202487

GO term: retinal rod cell apoptotic process
Any apoptotic process in a retinal rod cell, one of the two photoreceptor cell types of the vertebrate retina.
Identifier: GO:0097473
Synonyms: rod photoreceptor apoptotic process
Parent terms: is a neuron apoptotic process; is a retinal cell apoptotic process
